Organism: Canis lupus familiaris
Source: Gene Ontology annotations
Aspect: biological process
Evidence codes: IEA electronic annotation

Genes annotated directly (1):
- RTN4 (reticulon 4): involved in, IEA

Further genes annotated to more specific terms (5):
- SRGAP2 (SLIT-ROBO Rho GTPase activating protein 2)
- SUN2 (Sad1 and UNC84 domain containing 2)
- SUN1 (Sad1 and UNC84 domain containing 1)
- ZMIZ1 (zinc finger MIZ-type containing 1)
- DAB2IP (DAB2 interacting protein)

GO term: cerebral cortex radial glia-guided migration
The radial migration of neuronal or glial precursor cells along radial glial cells during the development of the cerebral cortex.
Identifier: GO:0021801
Synonyms: cerebral cortex radial glia guided migration; cerebral cortex radial glia-dependent cell migration
Parent terms: is a cerebral cortex radially oriented cell migration; is a telencephalon glial cell migration
Child terms with annotated genes: cell motility involved in cerebral cortex radial glia guided migration (4); layer formation in cerebral cortex (1); pyramidal neuron migration to cerebral cortex (1)
